# posterior gonadal sheath cell

Organism: Caenorhabditis elegans
Source: Alliance of Genome Resources curated wild-type expression

sheath cell of the posterior gonad arm.

Genes expressed here (1):
- glb-12 (GLOBIN domain-containing protein): (Nematoda Life Stage, in situ reporter) PMID:26621324

Further genes annotated to more specific terms (1):
- lin-12 (lin-12/Notch intracellular domain)

Identifier: WBbt:0006872
Parent terms: is a gonadal sheath cell; part of posterior gonad arm
Child terms with annotated genes: posterior epithelial sheath cell of distal gonadal arms (1); posterior epithelial sheath cell of proximal gonadal arms (1)
